receptor-mediated endocytosis of virus by host cell
Mus musculus, Gene Ontology annotations

Any receptor-mediated endocytosis that is involved in the uptake of a virus into a host cell; successive instances of virus endocytosis result in the accumulation of virus particles within the cell.

Identifier: GO:0019065
Synonyms: receptor mediated endocytosis by host of virus particle; receptor mediated endocytosis of virus by host; receptor mediated endocytosis of virus particle by host; receptor-mediated endocytosis of virus by host; viral receptor mediated endocytosis; virus receptor-mediated endocytosis by host
Parent terms: is a receptor-mediated endocytosis; is a endocytosis involved in viral entry into host cell; part of symbiont entry into host cell
Child terms with annotated genes: clathrin-dependent endocytosis of virus by host cell (1)
Aspect: biological process
Evidence codes: IEA electronic annotation; IMP mutant phenotype; ISO sequence orthology; ISS sequence or structural similarity

Genes annotated directly (2):
- AU040320 (expressed sequence AU040320): acts upstream of or within, IMP PMID:26814968
- Rnasek (ribonuclease, RNase K): involved in, ISS; ISO

Genes annotated directly: involved in, IEA; ISO (4):
Tpcn2, Cav2, Eps15, Cav1

Genes annotated directly: involved in, ISO (6):
- BC051665 (cDNA sequence BC051665)
- Cts3 (cathepsin 3)
- Cts8 (cathepsin 8)
- Ctsj (cathepsin J)
- Ctsm (cathepsin M)
- Pikfyve (phosphoinositide kinase, FYVE type zinc finger containing)

Further genes annotated to more specific terms (1):
Siglec1
